Organism: Sus scrofa
Source: Gene Ontology annotations
Aspect: molecular function
Evidence codes: IBA biological aspect of ancestor; IEA electronic annotation; ISS sequence or structural similarity

Genes annotated directly (2):
- ACP5 (acid phosphatase 5, tartrate resistant): enables, ISS; IEA
- MIOX (myo-inositol oxygenase): enables, IEA; ISS

Genes annotated directly: enables, IEA; IBA (14):
A0A286ZRK1, A0A287AF21, A0A287B9Z5, A0A5G2QZD3, A0A8W4FM29, F1RXT0, F1SJA8, F1SUK9, FTH1, FTHL17, FTMT, FXN, I3LP88, LOC102162930

Genes annotated directly: enables, IEA (5):
- A0A287A5K8
- A0A8D2BP27
- A0A8W4FB28
- FTL (ferritin light chain)
- TF (transferrin)

GO term: ferric iron binding
Binding to a ferric iron ion, Fe(III).
Identifier: GO:0008199
Parent terms: is a iron ion binding
